Organism: Homo sapiens
Source: DisGeNET, curated associations
Class: Mental or Behavioral Dysfunction

Associated genes (29):
- KIF1A (kinesin family member 1A): score 0.30; CTD; 1 papers
- CBL (Cbl proto-oncogene): score 0.30; CTD; 1 papers
- CHD4 (chromodomain helicase DNA binding protein 4): score 0.30; CTD; 1 papers
- CHRNA4 (cholinergic receptor nicotinic alpha 4 subunit): score 0.30; CTD; 1 papers
- DRD2 (dopamine receptor D2): score 0.30; CTD; 1 papers
- KCNQ2 (potassium voltage-gated channel subfamily Q member 2): score 0.30; CTD; 2 papers
- LRP2 (LDL receptor related protein 2): score 0.30; CTD; 1 papers
- MECP2 (methyl-CpG binding protein 2): score 0.30; CTD; 1 papers
- NTRK2 (neurotrophic receptor tyrosine kinase 2): score 0.30; CTD; 1 papers
- PMP22 (peripheral myelin protein 22): score 0.30; CTD; 1 papers
- MAPK3 (mitogen-activated protein kinase 3): score 0.30; CTD; 1 papers
- PTEN (phosphatase and tensin homolog): score 0.30; CTD; 3 papers
- SLC2A1 (solute carrier family 2 member 1): score 0.30; CTD; 3 papers
- SLC6A8 (solute carrier family 6 member 8): score 0.30; CTD; 1 papers
- TBCD (tubulin folding cofactor D): score 0.30; CTD; 1 papers
- SLC4A4 (solute carrier family 4 member 4): score 0.30; CTD; 1 papers
- SLC33A1 (solute carrier family 33 member 1): score 0.30; CTD; 1 papers
- STAMBP (STAM binding protein): score 0.30; CTD; 1 papers
- MSL3 (MSL complex subunit 3): score 0.30; CTD; 1 papers
- PNKP (polynucleotide kinase 3'-phosphatase): score 0.30; CTD; 1 papers
- NANS (N-acetylneuraminate synthase): score 0.30; CTD; 1 papers
- ARFGAP1 (ARF GTPase activating protein 1): score 0.30; CTD; 1 papers
- AS3MT (arsenite methyltransferase): score 0.30; CTD; 1 papers
- KCNT1 (potassium sodium-activated channel subfamily T member 1): score 0.30; CTD; 1 papers
- WDFY4 (WDFY family member 4): score 0.30; CTD; 1 papers
- CAMKMT (calmodulin-lysine N-methyltransferase): score 0.30; CTD; 1 papers
- DOCK8 (dedicator of cytokinesis 8): score 0.30; CTD; 1 papers
- SHANK3 (SH3 and multiple ankyrin repeat domains 3): score 0.30; CTD; 1 papers
- CNTN4 (contactin 4): score 0.30; CTD; 1 papers

Disease: Child Development Deviations
UMLS: C0085996
